Gene list: ATTENTION DEFICIT HYPERACTIVITY DISORDER (INATTENTION SYMPTOMS)
Species: Homo sapiens
Database: Enrichr library GWAS Catalog 2025
Set type: genes mapped to variants associated with a trait
Resource: https://www.ebi.ac.uk/gwas

Genes (28):
- APELA (apelin receptor early endogenous ligand)
- CAMK1D (calcium/calmodulin dependent protein kinase ID)
- CAMTA1 (calmodulin binding transcription activator 1)
- CCDC3 (coiled-coil domain containing 3)
- CIDEA (cell death inducing DFFA like effector a)
- CYP24A1 (cytochrome P450 family 24 subfamily A member 1)
- DAGLB (diacylglycerol lipase beta)
- DISP3 (dispatched RND transporter family member 3)
- DLEU7 (deleted in lymphocytic leukemia 7)
- FMOD (fibromodulin)
- IL10 (interleukin 10)
- IL19 (interleukin 19)
- JPH2 (junctophilin 2)
- KDELR2 (KDEL endoplasmic reticulum protein retention receptor 2)
- MCTP2 (multiple C2 and transmembrane domain containing 2)
- NUPR2 (nuclear protein 2, transcriptional regulator)
- OR14J1 (olfactory receptor family 14 subfamily J member 1)
- OR2J2 (olfactory receptor family 2 subfamily J member 2)
- PFDN4 (prefoldin subunit 4)
- PMEPA1 (prostate transmembrane protein, androgen induced 1)
- POU6F2 (POU class 6 homeobox 2)
- PRELP (proline and arginine rich end leucine rich repeat protein)
- SETD5 (SET domain containing 5)
- SLC28A3 (solute carrier family 28 member 3)
- SLC5A9 (solute carrier family 5 member 9)
- TENM4 (teneurin transmembrane protein 4)
- TOX2 (TOX high mobility group box family member 2)
- YAE1 (YAE1 maturation factor of ABCE1)
